# ZNF286A (zinc finger protein 286A)

Organism: Homo sapiens
Source: ChEA3 tissue library, circulatory
Content: genes co-expressed with the factor in samples of this tissue

Co-expressed genes (300):
ZNF518B, SUDS3, SBNO1, IRGQ, MDM2, CDKAL1, PLEKHA8, ADAM17, TOR1AIP2, POMK, CTNNB1, PAFAH1B2, DCUN1D3, ZMYM1, REST, TMPPE, ZNF28, ZFX, BCAT1, CSNK1G1, MGA, VMA21, FBXO22, PHF6, EIF2S3,
RAB33B, SNTB2, GABPB1, INTS2, PELI2, SMARCAD1, ZDHHC2, ZNF426, ZNF557, BAG5, SMU1, ZFP62, SLC25A51, ZNF813, RNF2, INTS8, CSNK1A1, RP11-113D6.10, DDX6, ZFP90, MEX3C, UBA6, KRABD2, SLC16A1, ATL3,
SPICE1, TMEM184C, WNK3, ZBTB14, RBBP5, NF2, SPAST, NUP43, STRN3, ZNF22, RP11-722G7.1, ABL2, APAF1, PUS7, SLC39A9, PALS2, EIF4BP6, PEX13, CACUL1, PRKX, STX6, RAP2B, ORC2, ASB7, RANBP6,
ZBED8, RP11-382A20.3, LIN7C, RIN2, NOX4, ATF2, TBCCD1, TMTC3, PPAT, B3GLCT, PRKD3, ZNF543, PPP6R3, STAU2, ZBTB18, SLC39A10, NOL9, KCNAB1, DESI2, BCL10, ATP6V1A, KIT, KPNA6, KSR2, NRAS,
ACOX1, DRAXIN, HBS1L, SYNJ2BP, WASHC4, ZNF184, AFG2A, PRELID2, DNAJC3, DDX52, ZNF260, ATP7A, ZC3HAV1L, ERC2, TPP2, SET, DIPK2A, SLC30A7, SACS, MECOM, MORC3, MCM9, MARCKS, SINHCAF, PRR14L,
ZDHHC21, USP25, ZNF234, MAT2B, AKAP12, WDR43, ZDHHC13, AC092835.2, ZNF486, TSPYL5, CPSF2, UBE4A, RIMBP3C, ZNF124, NAA30, TMX2P1, SAMD5, BROX, TTC21B, GRPEL2, RP11-635N19.2, XPO4, RAP2A, ANKRD46, TMEM64,
TTL, ATP6V0A2, ZNF624, DNAJC16, MAK16, ZNF669, GDAP2, MIB1, TNFSF15, KLHL9, ZNF286B, TTC5, TMTC4, SLX4IP, IL1RAPL1, H2BC27P, RC3H1, CDK13, PBRM1, H4C15, MTR, ZYG11B, ZNF285, ZNF451, ARPP19,
FBXW2, MED23, MIOS, TCF12, KLHDC10, FAM171B, MTPAP, RO60, KLHL42, RPE, ITPR2, ZNF252P, MACO1, ZNF761, ZNF765, RSPRY1, FNBP1L, RC3H2, SENP5, GAN, RAB3D, GDI2, ARL6, EOGT, ZBTB34,
C17orf75, CMTR2, RETREG3, ST8SIA4, CDC5L, PLD1, RELL1, CDS2, RPEP1, MGAT4A, GLCE, SENP2, ZYG11A, WDCP, CLPX, NANP, ZNF625, FANCF, CUL5, GPBP1L1, NLK, FOXK1, NHSL1, NT5DC3, GTF2E1,
DNAJA2, ANKRD50, ZBED6, ZNF614, SIKE1, MTMR4, PPP3CA, GAPVD1, GALK2, CTC-359D24.3, ZBTB3, ZMYM4, KDM5A, MTMR9, NAA15, PTCD3, STYX, RLIM, ELP3, ZNF623, LNX2, IDE, DCAF16, TAF8, EIF2S3B,
CCNG1, KRT18P31, DUSP19, ARB2A, AQR, HNRNPLL, ETV6, SHISA2, CDYL2, SRPK1, POFUT4, TRIM13, APPBP2, VSIG10, CCDC117, CLCN3, SCYL2, ZNF484, MTA2, USP6NL, EXOC5, ZBTB33, ZNF280C, ZNF24, TRIM59,
SKIL, OTUD7B, SLC4A7, RAPGEF4, ULK4, PLLP, ZNF227, DCUN1D4, FOLH1, SKIC3, GPR161, RASSF2, HSPA4L, HECTD1, ZNF770, CTD-2339M3.1, ZNF836, TRAPPC13, SERPINB9, AGO1, ZNF35, NUP155, INPP5F, AGPAT5, RAF1P1
